GO2001275 positive regulation of glucose import in response to insulin stimulus
Mus musculus, miEAA, miRWalk GO mature

microRNAs (8):
- mmu-miR-145a-5p
- mmu-miR-149-5p
- mmu-miR-17-5p
- mmu-miR-181a-5p
- mmu-miR-425-5p
- mmu-miR-541-5p
- mmu-miR-758-3p
- mmu-miR-7b-5p
